amyloid-beta metabolic process
Homo sapiens, Gene Ontology annotations

The chemical reactions and pathways involving amyloid-beta, a glycoprotein associated with Alzheimer's disease, and its precursor, amyloid precursor protein (APP).

Identifier: GO:0050435
Synonyms: amyloid-beta metabolism; beta-amyloid metabolic process; beta-amyloid metabolism
Parent terms: is a metabolic process
Child terms with annotated genes: amyloid-beta formation (9); amyloid-beta clearance by cellular catabolic process (8)
Aspect: biological process
Evidence codes: IBA biological aspect of ancestor; IDA direct assay; IEA electronic annotation; IMP mutant phenotype; ISS sequence or structural similarity

Genes annotated directly (8):
- ACE (angiotensin I converting enzyme): involved in, IDA PMID:18495113; IDA PMID:19773553
- APEH (acylaminoacyl-peptide hydrolase): involved in, IDA PMID:17241160
- BACE1 (beta-secretase 1): involved in, IDA PMID:10677483; IDA PMID:15080893; IBA; IEA
- BACE2 (beta-secretase 2): involved in, IBA
- IDE (insulin degrading enzyme): involved in, IDA PMID:17613531; IDA PMID:26968463; IDA (occurs in microglial cell) PMID:9830016; IBA; 1 more
- MGAT3 (beta-1,4-mannosyl-glycoprotein 4-beta-N-acetylglucosaminyltransferase): acts upstream of or within, ISS
- MME (membrane metalloendopeptidase): involved in, ISS
- NAT8B (N-acetyltransferase 8B (putative, gene/pseudogene)): involved in, IMP PMID:19011241

Further genes annotated to more specific terms (13):
- TREM2 (triggering receptor expressed on myeloid cells 2)
- PSEN1 (presenilin 1)
- APOA1 (apolipoprotein A1)
- LRP4 (LDL receptor related protein 4)
- PSEN2 (presenilin 2)
- CD36 (CD36 molecule (CD36 blood group))
- APH1B (aph-1B gamma-secretase subunit)
- APH1A (aph-1A gamma-secretase subunit)
- LRP1 (LDL receptor related protein 1)
- ABCA7 (ATP binding cassette subfamily A member 7)
- NCSTN (nicastrin)
- LDLR (low density lipoprotein receptor)
- PSENEN (presenilin enhancer, gamma-secretase subunit)
